X-linked reticulate pigmentary disorder
Xenopus laevis, Alliance of Genome Resources disease annotations

A pigmentation disease characterized by early onset of recurrent respiratory infections, failure to thrive resulting from inflammatory gastroenteritis or colitis, and reticular pigmentation abnormalities of the skin in hemizygous males and only pigmentary abnormalities along the lines of Blaschko in heterozygous females that has material basis in mutation in the POLA1 gene on chromosome Xp22.1-p21.3.

Identifier: DOID:0111834
Synonyms: familial cutaneous amyloidosis; Partington disease; PDR; Pigmentary disorder, reticulate, with systemic manifestations, X-linked; reticulate pigmentary disorder with systemic manifestations; X-linked reticulate pigmentary disorder with systemic manifestations
Parent terms: is a X-linked monogenic disease; is a pigmentation disease; is a Familial Amyloidosis; is a Genetic Skin Diseases
Evidence codes: IEA electronic annotation

Associated genes (1):
- pola1.S (polymerase (DNA directed), alpha 1, catalytic subunit S homeolog): implicated via orthology, IEA based on POLA1 (Hsa)
